Disease: myelodysplastic syndrome
Species: Homo sapiens
Database: Alliance of Genome Resources disease annotations
Description: A bone marrow cancer that is characterized by under production of white blood cells, red blood cells and platelets.
Identifier: DOID:0050908
Synonyms: dysmyelopoietic syndrome; dysmyelopoietic syndromes; hematopoetic myelodysplasia; hematopoetic myelodysplasias; MDS; myelodysplastic syndromes
Parent terms: is a syndrome; is a bone marrow cancer
Child terms with annotated genes: paroxysmal nocturnal hemoglobinuria (7); AMED syndrome (1); alpha-thalassemia myelodysplasia syndrome (1); Refractory Anemia (12)
Evidence codes: IAGP association of genotype and phenotype; IDA direct assay; IEA electronic annotation; IEP expression pattern; IMP mutant phenotype

Associated genes (57):
- POLG (DNA polymerase gamma, catalytic subunit): implicated via orthology, IEA based on Polg (Mmu)
- HFE (homeostatic iron regulator): implicated, IAGP PMID:12624489
- KDM1A (lysine demethylase 1A): implicated via orthology, IEA based on kdm1a (Dre)
- MACROH2A1 (macroH2A.1 histone): implicated via orthology, IEA based on Macroh2a1 (Mmu)
- ASXL1 (ASXL transcriptional regulator 1): implicated, IMP PMID:24216483; IAGP PMID:24045501; IDA PMID:23099237; 2 more | implicated via orthology, IEA based on Asxl1 (Mmu)
- DDX42 (DEAD-box helicase 42): marker, IEP PMID:16211284
- SLC22A5 (solute carrier family 22 member 5): marker, IEP PMID:12802501
- BCL2L10 (BCL2 like 10): implicated, IAGP PMID:24047476; IDA PMID:21760590
- CDKN2B (cyclin dependent kinase inhibitor 2B): implicated, IDA PMID:23683424; IDA PMID:17611569; IDA PMID:20658957
- EGR1 (early growth response 1): implicated via orthology, IEA based on Egr1 (Mmu)
- IDH1 (isocitrate dehydrogenase (NADP(+)) 1): implicated, IAGP PMID:24936872
- MYBL2 (MYB proto-oncogene like 2): implicated via orthology, IEA based on Mybl2 (Mmu)
- RPS14 (ribosomal protein S14): implicated via orthology, IEA based on rps14 (Dre)
- DNMT3A (DNA methyltransferase 3 alpha): implicated, IAGP PMID:22066015; IAGP PMID:21415852
- GATA1 (GATA binding protein 1): implicated via orthology, IEA based on Gata1 (Mmu) | marker, IEP PMID:17570514; IEP PMID:12145700
- CD40 (CD40 molecule): marker, IEP PMID:17805323
- CFLAR (CASP8 and FADD like apoptosis regulator): marker, IEP PMID:14562111
- CDKN1B (cyclin dependent kinase inhibitor 1B): implicated, IAGP PMID:9171997
- ARPC1B (actin related protein 2/3 complex subunit 1B): implicated, IDA PMID:22608605
- EZH2 (enhancer of zeste 2 polycomb repressive complex 2 subunit): implicated, IAGP PMID:22869879 | marker, IEP PMID:21125401
- NRAS (NRAS proto-oncogene, GTPase): implicated, IAGP PMID:23708912
- SAMD9L (sterile alpha motif domain containing 9 like): implicated via orthology, IEA based on Samd9l (Mmu)
- SF3B1 (splicing factor 3b subunit 1): implicated, IAGP | implicated via orthology, IEA based on HSH155 (Sce), Sf3b1 (Mmu)
- GSTP1 (glutathione S-transferase pi 1): implicated, IAGP PMID:23278642
- MTRR (5-methyltetrahydrofolate-homocysteine methyltransferase reductase): implicated, IAGP PMID:18774170
- GNB1 (G protein subunit beta 1): implicated, IAGP
- ERCC2 (ERCC excision repair 2, TFIIH core complex helicase subunit): implicated, IAGP PMID:25154760; IAGP PMID:26482462
- CSF3R (colony stimulating factor 3 receptor): marker, IEP PMID:12670333 | implicated, IAGP PMID:15644419
- SRSF2 (serine and arginine rich splicing factor 2): implicated, IAGP PMID:23280334 | implicated via orthology, IEA based on Srsf2 (Mmu)
- ATG7 (autophagy related 7): implicated via orthology, IEA based on Atg7 (Mmu)
- NPM1 (nucleophosmin 1): implicated via orthology, IEA based on Npm1 (Mmu)
- FCGR3A (Fc gamma receptor IIIa): implicated, IDA PMID:24264604
- GFI1 (growth factor independent 1 transcriptional repressor): implicated via orthology, IEA based on gfi1aa (Dre) | marker, IEP PMID:18371060
- ZFPM2 (zinc finger protein, FOG family member 2): implicated, IAGP PMID:15705784
- BAP1 (BRCA1 associated deubiquitinase 1): implicated via orthology, IEA based on Bap1 (Mmu)
- ZRSR2 (zinc finger CCCH-type, RNA binding motif and serine/arginine rich 2): implicated, IAGP PMID:25586593; IAGP PMID:28220884; IAGP PMID:22343920; 1 more
- MEFV (MEFV innate immunity regulator, pyrin): implicated, IAGP PMID:22351163
- FAS (Fas cell surface death receptor): marker, IEP PMID:9557605; IEP PMID:15686130
- PRPF8 (pre-mRNA processing factor 8): implicated via orthology, IEA based on PRP8 (Sce)
- ETV6 (ETS variant transcription factor 6): implicated, IAGP PMID:12203785; IAGP PMID:9171997; IAGP PMID:18476590
- IL1B (interleukin 1 beta): marker, IEP PMID:10697556
- FASLG (Fas ligand): marker, IEP PMID:9557605; IEP PMID:15686130
- PRAME (PRAME nuclear receptor transcriptional regulator): marker, IEP PMID:24763007
- ITGB3 (integrin subunit beta 3): marker, IEP PMID:16121636
- TET2 (tet methylcytosine dioxygenase 2): implicated, IAGP PMID:20693430; IAGP; IAGP PMID:23099237 | implicated via orthology, IEA based on tet2 (Dre)
- CDKN2A (cyclin dependent kinase inhibitor 2A): implicated, IDA PMID:20658957
- TNF (tumor necrosis factor): marker, IEP PMID:15888251; IEP PMID:10697556
- GSTM1 (glutathione S-transferase mu 1): implicated, IAGP PMID:16620556; IAGP PMID:15595630
- RAP1GAP (RAP1 GTPase activating protein): marker, IEP PMID:18551404
- TERT (telomerase reverse transcriptase): marker, IEP PMID:19270495; IEP PMID:24844605
- GSTT1 (glutathione S-transferase theta 1): implicated, IAGP PMID:8569364; IAGP PMID:23859717
- CREBBP (CREB binding lysine acetyltransferase): implicated via orthology, IEA based on Crebbp (Mmu)
- XRCC1 (X-ray repair cross complementing 1): implicated, IAGP PMID:26482462
- TP53 (tumor protein p53): implicated, IAGP PMID:24836762; IAGP PMID:25573287; IDA PMID:24043769 | marker, IEP PMID:25412846
- GATA2 (GATA binding protein 2): implicated, IAGP | marker, IEP PMID:12145700
- PLCB1 (phospholipase C beta 1): implicated, IDA PMID:21109771 | marker, IEP PMID:16820933
- SRSF11 (serine and arginine rich splicing factor 11): marker, IEP PMID:24244432

Shown not to apply (5):
- XRCC1 : not implicated, IAGP PMID:26482462
- GSTT1 : not implicated, IAGP PMID:9164324
- NQO1 (NAD(P)H quinone dehydrogenase 1): not implicated, IAGP PMID:23643325
- TP53 : not implicated, IAGP PMID:22668018
- MDM2 (MDM2 proto-oncogene): not implicated, IAGP PMID:22668018

Further genes annotated to more specific terms (21):
- GLRX5 (glutaredoxin 5)
- PIGT (phosphatidylinositol glycan anchor biosynthesis class T)
- TBXAS1 (thromboxane A synthase 1)
- ALAS2 (5'-aminolevulinate synthase 2)
- C5 (complement C5)
- PIGA (phosphatidylinositol glycan anchor biosynthesis class A)
- CXCR4 (C-X-C motif chemokine receptor 4)
- LARS2 (leucyl-tRNA synthetase 2, mitochondrial)
- TRNT1 (tRNA nucleotidyl transferase 1)
- SLC25A38 (solute carrier family 25 member 38)
- YARS2 (tyrosyl-tRNA synthetase 2)
- CALR (calreticulin)
- PUS1 (pseudouridine synthase 1)
- HLA-DQA1 (major histocompatibility complex, class II, DQ alpha 1)
- C3 (complement C3)
- ATRX (ATRX chromatin remodeler)
- HSCB (HscB mitochondrial iron-sulfur cluster cochaperone)
- HSPA9 (heat shock protein family A (Hsp70) member 9)
- ADH5 (alcohol dehydrogenase 5 (class III), chi polypeptide)
- ABCB7 (ATP binding cassette subfamily B member 7)
- HLA-DQB1 (major histocompatibility complex, class II, DQ beta 1)
